# CSRNP3 (cysteine and serine rich nuclear protein 3)

Organism: Homo sapiens
Source: ChEA3 tissue library, circulatory
Content: genes co-expressed with the factor in samples of this tissue

Co-expressed genes (300):
ADAMTSL3, MAB21L3, TBC1D8B, ASTN2, TMEM212, RP11-536C10.3, RP11-526A4.1, TPRXL, FSIP2, EPHA3, FAM228B, KIAA1328, KPNA5, FRK, FBXO15, ATP9B, SPTLC3, FCRL5, SPP2, INTU, HTN3, ABO, MIPOL1, RP11-47I22.4, POTEC,
HLF, TMEM182, PGBD2, GUCY1A2, AP002962.1, NEDD4, SFT2D2, RP11-749H20.3, SPINK9, DIP2C-AS1, SLFN12L, CCDC169, GNAL, WFDC11, HTN1, THBS4, PGM5P2, TEX35, ZNF471, MORC4, TMEM45A, MTRNR2L7, ZSCAN30, SCN7A, MGAT4C,
WDPCP, CCDC144A, BLOC1S6, PURA, ATP5F1AP10, CCDC122, MTATP6P22, NOPCHAP1, ORC4, IQCF3, EFCAB3, CYSLTR1, CYP46A1, EFHC1, RPAP2, ARHGAP15, SYCP1, JAM2, ATP10B, CLN5, GLIPR1L2, CNTN4, ANKRD36BP2, DGCR5, TRAPPC3L,
SRD5A1, TMC2, ZDHHC15, AC004004.2, FTO, TAC4, TBC1D32, B3GAT1, CFAP69, SSPN, MTND4P7, SHISA9, MTRNR2L11, ZNF480, COL15A1, PLP1, ABCC9, RP5-1021I20.4, FAM241A, PLG, FCGR2C, SKINT1L, KCNV1, CCDC171, MTRFR,
EYS, CYP4V2, NUDT16L2P, NXNL2, PLXDC2, DPT, SMIM8, ZNF280D, TMOD2, SCART1, ZNF680, MAGI2, TET1, CCDC144BP, PARP15, LRRN3, DENND1B, POU5F2, ESR1, OPHN1, STK3, MTND5P26, RP11-330C7.3, TPH2, RP11-358D17.1,
EFCAB6, GALR1, SOX5, EBF1, KCNE4, LINC02898, AC069063.2, ZNF793, COLEC11, ASPN, RP11-33B1.1, PUS7L, RABGAP1L, AGT, FAM180B, RP11-1023L17.1, ZC3H11D, XRCC2, IL5, CYP2C9, NRXN1, RP11-1113L8.6, DDHD1, ARHGEF6, CADM2,
MTND1P11, NFIA, PRDM5, NGFR, ZNF518A, MPEG1, ZNF670-ZNF695, MXRA5, RP11-30L15.4, SYNPO2L, POLR1HASP, FGF13, ZNF736, SYN3, SLC38A11, CMKLR1, ANGPTL1, RP11-504P24.3, SPATA6L, RP11-231N9.1, ZNF75BP, CYP4F11, GRIA1, MTCYBP32, ZBTB20,
ETF1P2, XAF1, LCLAT1, MTND5P14, RP11-1023L17.2, ANO1, LECT2, SUMO2P8, MTRNR2L5, PCDHA4, IGHJ5, ASB4, GRAMD4P3, BCO2, LDLRAD4, EPPIN, SZT2, ITGA1, RP11-153M7.3, LNPEP, ZNF483, IGLV3-21, ANKLE1, VPS13B, CBFA2T3,
RP3-415N12.1, LASP1NB, ZNF37A, COL28A1, PCDHB16, SMOC2, VSTM2A, AVPR1A, ZNF264, CACYBPP1, ADAM32, NTRK2, MTND4P32, PHYHIPL, XKR4, RORA, ZNF519, SPATA6, PPP2R2B, GS1-165B14.2, PLEKHM3, KLF8, AC010967.1, ASB3, ODF2L,
RP1-76C18.1, DOK6, COL14A1, RP1-130L23.1, SPRY1, ZNF37BP, CCDC148, IGLV3-25, GABPB2, ADGRL3, IGHG3, PLEKHA2, UGT1A7, RERG, AP3B2, GAS7, CNTNAP2, RPS4XP5, KL, NDUFAF4P4, C1QTNF7, IGHM, REL, GPR155, SCN4B,
C4orf36, SYNPO2, HEYL, INO80D, TEX9, CCDC7, IGSF10, HLA-DQA1, NME7, SOX6, COL24A1, RNF180, KANSL1L, INPP4B, RDH16, IGHV3-49, MTND1P16, L2HGDH, FER, ALG13, POLR2KP2, ADH4, EXOC3L4, OMD, CCDC90B,
ADAMTS16, SHC4, GPATCH2L, RP11-289A15.1, UNC5C, CSMD3, AL023806.1, CREB5, ZNF154, PLEKHA5, CDKL5, IGKV1-27, ARHGAP42, TAS2R4, FAM13C, QTMAN, KCNK10, RP11-453N18.1, UTS2B, ADGRG2, CSF1R, ANGPTL7, DYRK2, NFX1, NKAPP1
